# Linolenic Acid

Organism: Homo sapiens
Source: Enrichr library IDG Drug Targets 2022
Set type: protein targets of a drug or compound
Resource: https://drugcentral.org/

Genes (9):
- PPARD (peroxisome proliferator activated receptor delta)
- CYP19A1 (cytochrome P450 family 19 subfamily A member 1)
- FABP3 (fatty acid binding protein 3)
- PPARG (peroxisome proliferator activated receptor gamma)
- PPARA (peroxisome proliferator activated receptor alpha)
- F3 (coagulation factor III, tissue factor)
- FFAR1 (free fatty acid receptor 1)
- PTGS2 (prostaglandin-endoperoxide synthase 2)
- PTGS1 (prostaglandin-endoperoxide synthase 1)
